regulation of macroautophagy
Homo sapiens, Harmonizome dataset GO Biological Process Annotations 2015

Any process that modulates the frequency, rate or extent of macroautophagy. (Gene Ontology, GO_0016241)

Link: http://amigo.geneontology.org/amigo/term/GO:0016241
Set type: biological process

Genes (39):
AMBRA1, ATG7, BECN1, CHMP4A, CHMP4B, CLN3, ELAPOR1, ERN1, IFT20, IFT88, LARP1, LZTS1, MTOR, NPC1, NRBP2, PAFAH1B2, PINK1, PRKAA2, QSOX1, RAB12, RAB1B, RAB33A, RAB33B, RAB7A, RALB,
RNF5, SCFD1, SCOC, SIRT1, SMURF1, SQSTM1, SUPT5H, TBC1D14, TIGAR, TP53, TRIM13, ULK1, WAC, WDFY3
